CUL4A
Homo sapiens, Enrichr library BioPlex 2017

Set type: proteins that physically interact with the named protein or belong to its complex
Resource: http://bioplex.hms.harvard.edu/

Genes (22):
ATP6V0D1, CCNG1, COPS2, COPS3, COPS5, COPS6, COPS7B, COPS8, CRBN, CRYBA4, DCAF11, DCAF4, DCAF4L1, DCAF4L2, DCAF8, DDB2, DET1, GLMN, MRPS11, SLC9D1, TRPC4AP, WDTC1
